Organism: Homo sapiens
Source: Human Phenotype Ontology gene annotations

Genes with this phenotype in their diseases (2):
- RPIA (ribose 5-phosphate isomerase A): ribose-5-P isomerase deficiency (OMIM:608611)
- TKT (transketolase): Transketolase deficiency (ORPHA:488618, frequent)

Phenotype: Increased level of ribose in urine
An increase in the level of ribose in the urine.
Identifier: HP:0410072
Parent terms: is a Abnormal urine carbohydrate level
